microRNA set: GO0009566 fertilization
Species: Mus musculus
Database: miEAA, miRWalk GO mature

microRNAs (6):
- mmu-let-7b-5p
- mmu-miR-122-5p
- mmu-miR-15a-5p
- mmu-miR-181a-5p
- mmu-miR-30e-5p
- mmu-miR-9-5p
